# DNA-templated transcription

Organism: Candida dubliniensis CD36
Source: Gene Ontology annotations
Aspect: biological process
Evidence codes: IEA electronic annotation

The synthesis of an RNA transcript from a DNA template.

Genes annotated directly: acts upstream of or within, IEA (64):
ARO80, ASG1, CAT8, CD36_01460, CD36_01700, CD36_04970, CD36_12000, CD36_15980, CD36_16350, CD36_16700, CD36_19090, CD36_21470, CD36_26930, CD36_27960, CD36_30900, CD36_42900, CD36_43750, CD36_45240, CD36_46530, CD36_52390, CD36_52530, CD36_71070, CD36_71980, CD36_81180, CD36_86080,
CTA4, CTA7, CTF1, DAL81, FGR17, FGR27, HIR1, MRR1, MRR2, PPR1, PUT3, ROB1, RPA12, RPA135, RPA190, RPB11, RPB7, RPB8, RPC10, RPC11, RPC19, RPC40, RPO21, RPO26, RPO41,
SEF1, STB5, SUC1, TAC1, TEA1, ZCF10, ZCF13, ZCF15, ZCF24, ZCF25, ZCF26, ZCF29, ZCF35, ZCF38

Further genes annotated to more specific terms (41):
- CD36_06280 (TFIIH complex serine/threonine-protein kinase subunit)
- CD36_10240 (transcription factor TFIIIC subunit)
- CD36_63850 (DNA-directed RNA polymerase III subunit)
- CD36_29650 (uncharacterized protein)
- TAF60 (Taf60p)
- RPC53 (DNA-directed RNA polymerase III subunit)
- TFC4 (transcription factor TFIIIC subunit)
- CD36_26120 (uncharacterized protein)
- CD36_41980 (exosome non-catalytic core subunit)
- SUA71 (transcription factor TFIIB)
- CD36_29190 (uncharacterized protein)
- CD36_83920 (uncharacterized protein)
- ELA1 (elongin A)
- RPB4 (DNA-directed RNA polymerase II subunit)
- CD36_54250 (transcription elongation factor)
- SPT6 (chromatin-remodeling histone chaperone)
- RRN11 (Rrn11p)
- CD36_11570 (exosome catalytic subunit)
- CD36_53560 (chromatin modification protein)
- RPA34 (DNA-directed RNA polymerase I subunit)
- BRF1 (transcription factor TFIIIB subunit)
- PZF1 (Pzf1p)
- SUA72 (Sua72p)
- MED19 (Med19p)
- CD36_44210 (transcription factor TFIIIC subunit)
- SPT5 (transcription elongation factor)
- CD36_17100 (TATA-binding protein-associated factor TAF7)
- TFA1 (transcription factor TFIIE subunit)
- CD36_03160 (chromatin-remodeling ATPase)
- CD36_26430 (transcription factor TFIIIB subunit)
- TAF4 (Taf4p)
- CD36_86790 (uncharacterized protein)
- GCN5 (histone acetyltransferase)
- CD36_17420 (uncharacterized protein)
- CD36_54590 (DNA-directed RNA polymerase III subunit)
- RPC31 (DNA-directed RNA polymerase III subunit)
- TBP1 (TATA-binding protein)
- CD36_41800 (transcription factor TFIIIC subunit)
- CD36_30910 (TFIIH/NER complex subunit)
- CD36_20330 (uncharacterized protein)
- CD36_09520 (transcription factor TFIIE subunit)

Identifier: GO:0006351
Synonyms: DNA-dependent transcription; transcription, DNA-dependent; transcription, DNA-templated
Parent terms: is a RNA biosynthetic process; part of gene expression
Child terms with annotated genes: DNA-templated transcription initiation (39); DNA-templated transcription termination (5); DNA-templated transcription elongation (4); transcription by RNA polymerase I (6); transcription by RNA polymerase II (27); transcription by RNA polymerase III (14); mitochondrial transcription (1)
